Gene set: HP_THALAMIC_CALCIFICATION
Species: Homo sapiens
Database: MSigDB 2026.2.Hs, Human Phenotype Ontology
Description: Thalamic calcification. Calcium deposition in the thalamus. []
Exact source: HP:0025041

Members (5):
- CMPK2 (cytidine/uridine monophosphate kinase 2)
- JAM2 (junctional adhesion molecule 2)
- MYORG (myogenesis regulating glycosidase)
- PDGFB (platelet derived growth factor subunit B)
- RRP12 (ribosomal RNA processing 12 homolog)
